COG4-CDG ORPHA:263501
Homo sapiens, Enrichr library Orphanet Augmented 2021

Set type: genes associated with a disease
Resource: http://www.orphadata.org/

Genes (101):
GTF2H4 AARS1 FASTK MMS19 FTSJ3 VCP PPOX SCRN2 DHX16 DDX41 DDOST UCKL1 VPS52 UBA1 WDR6 PSMD3 HARS2 SND1 ESYT1 FASTKD4 CMTR1 EXOC7 GCN1 SEC13 IARS2
PRPF31 DPP3 NDUFV1 SLC39A7 ACADVL CCHCR1 IDH3B NAGLU MCRS1 RUSF1 POLDIP2 QARS LMAN2L GSS ERGIC3 COPG1 TSPAN17 PPP2R5D PTGES2 PRPF6 ACAD9 CUL7 ERAL1 AAMP SEC24C
PPP2R1A TARBP2 UNC45A SLC33A2 EDC4 SKIC2 FAM234A CPSF1 LRRC45 SLC37A4 APEH VPS25 PSMD4 MUS81 KIF22 BCS1L DDX56 MPDU1 SMG5 RCC1L TUFM PSMB4 MBTPS1 COG4 PREB
DDX23 DYNC2I2 COQ9 NDUFS2 RNF40 EEF1G GANAB ABCF3 ELAC2 PSMC3 MOGS GPS1 POMGNT1 RPN2 AAAS USP5 MAN1B1 SLC35B2 VPS16 MKS1 TRPC4AP ERI3 UQCRC1 HSD17B10 ATP5F1B
SARS2
